Relations of Homo sapiens DNAAF6 in curated interaction databases, through Pathway Commons

DNAAF6 interacts with ARID4B (IntAct/BioGRID) [PMID 32296183]; BTAF1 (IntAct/BioGRID) [PMID 25416956]; CCAR1 (IntAct/BioGRID) [PMID 25416956]; CDKL3 (IntAct/BioGRID) [PMID 25416956]; GAS2L2 (IntAct/BioGRID) [PMID 32296183]; KAT5 (IntAct/BioGRID) [PMID 25416956, 32296183]; KIF13A (IntAct/BioGRID) [PMID 25416956]; MCM7 (BioGRID) [PMID 26871637]; P2RX4 (IntAct/BioGRID) [PMID 25416956]; PID1 (IntAct/BioGRID) [PMID 32296183]; POLDIP2 (IntAct/BioGRID) [PMID 32296183]; PRKAA2 (IntAct/BioGRID) [PMID 32296183]; QRICH1 (IntAct/BioGRID) [PMID 32296183]; RNF39 (IntAct/BioGRID) [PMID 32296183]; TSEN15 (IntAct/BioGRID) [PMID 32296183]; YAF2 (IntAct/BioGRID) [PMID 32296183].